Phenotype: decreased transcription
Species: Schizosaccharomyces pombe
Database: PomBase single-locus phenotype annotations
Description: A cellular process phenotype in which transcription occurs to a lower extent than normal. All genes, or a specific subset of genes, may be affected.
Identifier: FYPO:0002876
Synonyms: reduced transcription
Parent terms: is a abnormal transcription; is a decreased gene expression
Child terms with annotated genes: decreased transcription during vegetative growth (84); abolished transcription (11); decreased transcription during glucose starvation (6); decreased transcription during nitrogen starvation (6)

Genes whose perturbation gives this phenotype (6):
- tra2 (phosphatidylinositol kinase-like protein Tra2): tra2-CKO (wild_type, Knockdown, transcript expression level) PMID:31748520
- tti2 (protein Tti2): tti2+ (wild_type, Knockdown, transcript expression level) PMID:31748520
- epe1 (Jmjc domain-containing protein Epe1): epe1deltaN171 (partial_amino_acid_deletion, Overexpression, reporter gene assay) PMID:31206516
- sfc2 (transcription factor TFIIIA): sfc2-deltaS (partial_amino_acid_deletion, Not assayed or wild type, Enzyme assay data) PMID:12888341; sfc2-F9C2A (amino_acid_mutation, Not assayed or wild type, Enzyme assay data) PMID:12888341; sfc2-deltaS/F10C2A (amino_acid_deletion_and_mutation, Not assayed or wild type, Enzyme assay data) PMID:12888341; 1 more
- eaf1 (RNA polymerase II transcription elongation factor Eaf1): eaf1(1-105) (partial_amino_acid_deletion, Not assayed or wild type, cell growth assay) PMID:29032152; eaf1(106-251) (partial_amino_acid_deletion, Not assayed or wild type, cell growth assay) PMID:29032152; eaf1-60-251 (partial_amino_acid_deletion, Not assayed or wild type, Enzyme assay data) PMID:17150956; 1 more
- trx1 (thioredoxin Trx1): trx1delta (deletion, cell growth assay) PMID:24155978

Further genes annotated to more specific terms (89):
abc3, arp5, arp8, atf1, caa1, cbp1, cch1, cdc10, cdk9, cft1, cgs1, cid14, cig2, cmk1, ctf1, dhp1, dis3, elp1, elp4, elp6, eme1, fil1, frp1, gcn5, gpa2,
gtr2, hhp2, hht2, hrp3, iec3, ies2, ies4, ies6, kti12, lam2, mei4, mfm1, mkh1, mms19, msn5, mtq2, ncs1, nht1, npr2, npr3, ofd1, pac1, pck2, pcr1, pek1,
pht1, pka1, pmk1, pol5, prz1, rad24, rad25, rep2, res2, rna14, rpa49, rpl1101, rpl2702, rpl3703, rps2501, rps2801, rrp6, rst2, ser2, shu1, spt20, spt5, sre1, ssp2, sty1,
sua7, tfs1, thi1, thi5, tom70, top2, tor1, tra1, trm112, trx2, trz2, ubc14, ubr11, yam8
